# spindle organization

Organism: Danio rerio
Source: Gene Ontology annotations
Aspect: biological process
Evidence codes: IBA biological aspect of ancestor; IEA electronic annotation; ISS sequence or structural similarity

A process that is carried out at the cellular level which results in the assembly, arrangement of constituent parts, or disassembly of the spindle, the array of microtubules and associated molecules that forms between opposite poles of a eukaryotic cell during DNA segregation and serves to move the duplicated chromosomes apart.

Genes annotated directly (9):
- rgs14a (regulator of G protein signaling 14a): involved in, IBA
- ckap5 (cytoskeleton associated protein 5): involved in, IEA
- kif11 (kinesin family member 11): involved in, IEA
- aspm (assembly factor for spindle microtubules): involved in, IBA; IEA
- cep72 (centrosomal protein 72): involved in, ISS
- cenpe (centromere protein E): involved in, IEA
- kiz (kizuna centrosomal protein): involved in, IEA; ISS; IBA
- apc (APC regulator of WNT signaling pathway): acts upstream of or within, ISS
- ntmt1 (N-terminal Xaa-Pro-Lys N-methyltransferase 1): involved in, ISS; IBA

Further genes annotated to more specific terms (51):
abraxas1, abraxas2, afg2b, arhgef10, aurkb, bccip, ccdc61, ccdc69, cep126, cep192, cep57l1, cep63, clasp2, csnk1da, csnk1db, dctn2, dctn6, dync1i2a, ewsr1a, haus1, haus2, haus3, haus4, haus6, irag2,
kif23, lzts2a, lzts2b, map9, mapre1a, mapre1b, mapre3a, mapre3b, mzt1, ndc80, nuf2, plk2a, ppp2r1ba, ptpa, sass6, spast, spice1, stil, tacc1, tacc2, tpx2, tubgcp3, vcp, wrap73, znf207a,
znf207b

Identifier: GO:0007051
Synonyms: spindle organisation
Parent terms: is a microtubule cytoskeleton organization; is a cell cycle process
Child terms with annotated genes: meiotic spindle organization (1); mitotic spindle organization (35); astral microtubule organization (1); spindle assembly (37); spindle disassembly (3); spindle elongation (4)
